Gene set: EM2
Species: Homo sapiens
Database: Harmonizome dataset CCLE Cell Line Gene CNV Profiles
Description: disease: leukemia, chronic myeloid (Cell Line Ontology, CLO_0002922)
Set type: cell line
Association: gene-cell line associations by copy number variation of gene across cell lines
Measurement: copy number variation by microarray

High copy number (1850):
ELOVL4, TTK, RARS2, SLC35A1, SRSF12, PNRC1, PM20D2, GABRR1, AKIRIN2, SPACA1, ORC3, CFAP206, LINC01590, C6orf163, SMIM8, LCA5, TSG1, TENT5A, MIR4464, RNGTT, CNR1, MAP3K5, SH3BGRL2, HTR1E, CGA,
GJB7, ZNF292, MIR4643, EPHA7, ASF1A, MIR548B, MCM9, FAM184A, OPRM1, LOC285762, BRD7P3, MAN1A1, IPCEF1, HMGN3-AS1, IRAK1BP1, HLA-DRB5, HMGN3, PHIP, CNKSR3, EPB41L2, ENPP3, CTAGE9, MED23, OR2A4, L3MBTL3,
ARG1, CCN2, AKAP7, SMLR1, LINC01013, TAAR9, TAAR6, TAAR8, TAAR1, TAAR2, STX7, TAAR3P, TAAR5, VNN1, VNN2, VNN3P, SNORA33, SNORD101, SNORD100, RPS12, SLC18B1, ENPP1, BAHCC1, WDR17, PBOV1,
ARFGEF3, MIR3145, NHSL1, HEBP2, NKAIN2, GJA10, LYRM2, CASP8AP2, MDN1, BACH2, UBE2J1, RRAGD, ANKRD6, GPR63, NDUFAF4, FHL5, UFL1, MIR2113, MANEA, MCHR2-AS1, MMS22L, COQ3, TSTD3P, PNISR, PRDM13,
FAXC, USP45, KLHL32, POU3F2, FBXL4, PRSS35, RIPPLY2, CEP162, TBX18, MRAP2, RWDD2A, PGM3, ME1, DOP1A, SNX14, NT5E, SNHG5, SNORD50A, SNORD50B, SYNCRIP, IBTK, UMODL1, AMD1, DDO, METTL24,
SLC22A16, CDK19, GPR6, CDC40, WASF1, CD164, CCDC162P, HLA-DRB1, TMEM200A, HTR1B, ZBTB24, SMPD2, MICAL1, PPIL6, LRRCC1, MARCKS, MROCKI, MAP3K7, DACT2, AFDN-DT, THBS2, FAM157A, LINC01558, HLA-DRB6, SMOC2,
LOC100287632, LINC00336, GGNBP1, BAK1, SYNGAP1, PHF1, CUTA, ZBTB9, MIR5004, KIFC1, NUS1, GJA1, SCAF8, SLC22A2, LPAL2, SLC22A3, LINC00222, SESN1, CEP57L1, ARMC2, IYD, HDAC2, HS3ST5, HSF2, TMEM242,
CLDN20, WTAP, SOD2, TXLNB, LOC100132735, LOC645434, HECA, CITED2, MAS1, MIR3668, ABRACL, REPS1, CCDC28A, LOC100507462, NHSL1-AS1, AIRN, IGF2R, LOC729603, SLC22A1, ECT2L, SAMD3, ULBP3, RAET1E-AS1, RAET1K, RAET1E,
RAET1G, RAET1L, ULBP2, ULBP1, PLN, RFPL4B, PPP1R14C, GSTM2P1, GTF3C6, RPF2, SCML4, SNX3, FOXO3, CEP85L, RAB32, EPM2A, FBXO30, LOC100507557, LOC100128176, SHPRH, NUP43, KATNA1, LRP11, ZC3H12D, SUMO4,
PPIL4, ECI2, UST, PCMT1, RPP40, PRP4K, FAM217A, FAM50B, PPP1R3G, TEX56P, MIR3691, MIR4466, LYRM4, DCPH1, ZBTB2, MYCT1, VIP, FBXO5, MTRF1L, RGS17, MIR4465, TAGAP, HCG23, BTNL2, HLA-DRA,
AKAP12, GABRR2, SIM1, NRN1, F13A1, LINC01621, MTHFD1L, CCNC, FUT9, UBE3D, SNAP91, CYB5R4, SSR1, TPBG, SNRNP48, DSP, LIN28B-AS1, POPDC1-AS1, POPDC3, POPDC1, LIN28B, SLC35D3, NHEG1, IL20RA, FIG4,
C6orf118, PDE10A, BCLAF1, MTFR2, MAP7, HACE1, LINC00602, LINC00473, PRR18, SFT2D1, TBXT, MPC1, LOC100289495, RPS6KA2-IT1, MIR1913, LINC02880, NR2E1, PEX7, LINC00242, C6orf120, DYNLT2, PHF10, LINC00574, ERMARD, WDR27,
CEP43, MIR3939, RNASET2, BMP6, TXNDC5, COL10A1, TPI1P3, FRK, IP6K3, HLA-DQB2, HLA-DQA2, LOC100294145, UQCC2, LINC01016, LEMD2, MLN, HLA-DPB2, HLA-DMB, MIR219A1, HSD17B8, HCG25, VPS52, BRD2, HLA-DMA, SLC39A7,
RING1, HLA-DPA1, HLA-DPB1, HLA-DOA, WDR46, COL11A2, RXRB, DAXX, PFDN6, B3GALT4, RGL2, RPS18, ZBTB22, TAPBP, ITPR3, VGLL2, RFX6, HGC6.3, GPRC6A, KPNA5, RWDD1, FAM162B, ZUP1, TSPYL1, RSPH4A,
CALHM6, CALHM5, TSPYL4, TRAPPC3L, CALHM4, DSE, ROS1, SLC35F1, TTLL2, GOPC, DCBLD1, FRMD1, UNC93A, TMEM14B, TMEM14C, MAK, AFDN, KIF25, SYCP2L, GCM2, HULC, SLC35B3, LOC100506207, MIR4639, MYLIP,
MIR4645, BCKDHB, SCARNA27, EEF1E1, BLOC1S5, EEF1E1-BLOC1S5, PIP5K1P1, PXDC1, SERINC1, PERP, REV3L, LAMA4, FAM229B, CCN6, TUBE1, SLC16A10, SLC60A2, TBC1D32, FOXQ1, BLOC1S5-TXNDC5, SERPINB1, LINC01600, FOXF2, WRNIP1, GMDS-DT,
FOXC1, LOC154449, MIR4644, DLL1, TBP, GMPR, PDCD2, FAM120B, PSMB1, TFB1M, MRPL18, TCP1, SNORA29, SNORA20, SERAC1, SYNJ2-IT1, MIR3918, MIR3692, GTF2H5, RSPH3, ACAT2, LOC100129518, LINC02901, OSTCP1, DYNLT1,
EZR, TULP4, PNLDC1, SYTL3, GINM1, AFG1L, MIR1275, IRF4, TRAF3IP2-AS1, TRAF3IP2, TAB2, SOBP, MTRES1, PDSS2, QRSL1, SPDEF, PACSIN1, RPS10, TAF11, CDYL, RMND1, FNDC1, ARID1B, TSBP1, TBPL1,
TCF21, LINC01312, LINC00326, SYNE1, LMBRD1, MCHR2, SYNJ2, SNX9, LY86-AS1, SNRPC, PREP, CRYBG1, ATG5, PRDM1, CAHM, DKFZp451B082, PACRG-AS1, IL22RA2, OLIG3, IFNGR1, QKI, AK9, PRSS16, H4C9, LOC100270746,
H2BC11, H2BC12, H2AC12, H2AC11, MIR3143, SMIM29, HMGA1, GRM4, NUDT3, RPS10-NUDT3, LINC00240, RTN4IP1, GPR31, SERPINB9, SERPINB9P1, CCR6, TUBB2B, SERPINB6, LINC01011, PDE7B, TUBB2A, LOC100507194, BPHL, NQO2, HTATSF1P2,
RIPK1, PLG, TFAP2A, TFAP2A-AS1, OSTM1, SEC63, MIR5689, LINC00518, GCNT2, KANSL1-AS1, CDC50A, COL12A1, LOC100506804, COX7A2, EYA4, NT5DC1, PSMB9, TAP1, PSMB8, TAP2, PSMB8-AS1, FABP7, SMPDL3A, CLVS2, LINC01012,
ELOVL2, ELOVL2-AS1, NMBR, ATXN1, SYT15, GPRIN2, KANSL1, CCDC170, ADAT2, LOC100130476, TNFAIP3, FYN, MYLK4, LOC153910, HIVEP2, LOC285768, NOX3, COL9A1, COL19A1, ABT1, HMGN4, LOC285740, HYMAI, BEND3, PLAGL1,
LTV1, SF3B5, STX11, ZC2HC1B, DTNBP1, ZNF322, GRM1, LOC100422737, ILRUN, GRIK2, SGK1, SLC2A12, HMGA1P7, TNXA, CYP21A1P, CYP21A2, LINC01010, AGER, AGPAT1, PBX2, RNF5, EGFL8, GPSM3, C4B, DXO,
WHR1, C4B_2, C4A, NOTCH4, PPT2-EGFL8, PPT2, LOC100507547, PRRT1, FKBPL, SNORD48, HSPA1B, MIR1236, SKIC2, NEU1, SNORD52, SNHG32, CFB, EHMT2, HSPA1A, NELFE, SLC44A4, ZBTB12, C2, VWA7, VARS1,
SAPCD1, HSPA1L, LSM2, RREB1, HUS1B, ASCC3, SAMD5, SLC35G3, PSMG4, LY86, BLTP3A, HNRNPA1P33, NPY4R, NLE1, RAD51D, FNDC8, PACRG, GUSBP2, ALDH8A1, MIR3662, VTA1, FILIP1, C6orf52, ADGRG6, PAK1IP1,
LOC100130357, TBC1D7, GFOD1, MAP3K4, NCR3, TNF, LST1, LTB, LTA, AGPAT4-IT1, AGPAT4, KIAA0408, MTCL3, TCP10L3, TRDN, TCP10L2, TMEM132E, HLA-DOB, HCG11, LOC285819, BTN1A1, BTN3A1, BTN2A2, BTN3A2, BTN2A3P,
BTN2A1, SENP6, PKIB, KATNBL1P6, EDN1, ADGB, STXBP5, PEX3, HIVEP1, FUCA2, ERVFRD-1, TMEM170B, SMIM13, SASH1, CLIC1, MPIG6B, DDAH2, MSH5-SAPCD1, MSH5, NEDD9, HLA-B, HCP5, MICA, SCAND3, GPX5,
ZSCAN23, GPX6, ZNF391, ZNF204P, VN1R10P, POM121L2, DDX39B, SNORD84, NFKBIL1, ATP6V1G2-DDX39B, ATP6V1G2, MCCD1, SNORD117, MICB, RIOK1, HCG26, LINC01277, HFE, H2AC4, H1-2, H1-6, H4C3, H3C2, H2BC4, H2AC6,
H4C2, TRIM38, TMEM244, H1-1, H4C1, H3C1, H3C3, H2BC3, MOXD1, H3C8, H2BC10, TIAM2, H4C8, H4C7, H4C6, H3C7, H2BC9, H1-4, H3C6, H2BC5, H1-3, H2BC8, H2AC8, H4C4, H2BC6,
H4C5, H3C4, H2BC7, H2AC7, FAM135A, PHACTR2, ETV7, CCL2, CCL7, CCL11, AIF1, APOM, LATS1, BAG6, SNORA38, MAPK13, BRPF3, MAPK14, DEF6, PRRC2A, ZNF76, LOC285847, FANCE, CLPSL2, RPL10A,
TCP11, MIR5690, ARMC12, BNIP5, PNPLA1, TEAD3, PPARD, LHFPL5, TULP1, SRPK1, ANKS1A, SLC26A8, MIR4646, LY6G5C, LY6G5B, CSNK2B, GPANK1, C6orf47, LY6G6C, LY6G6E, LY6G6D, LY6G6F, ABHD16A, THEMIS, PXT1,
KCTD20, STK38, MUCL3, MUC21, SLFN5, UNC45B, SLFN12, SLFN13, RFFL, RAD51L3-RFFL, RIMS1, TMEM132E-DT, CCL8, ZNF830, CCT6B, CCL13, RBM24, CD83, RNF182, MCUR1, NOL7, RANBP9, CENPW, SLC22A23, OGFRL1,
ZSCAN12, C6orf58, ECHDC1, RNF146, RSPO3, SLFN11, HDDC2, RNF217-AS1, ADGRF4, OPN5, BTN3A3, MYO6, CCL1, AHI1-DT, RUNX2, AHI1, ADTRP, MUC22, KAAG1, MRS2, STXBP5-AS1, CDKN1A, SRSF3, MIR3925, AA06,
HLA-A, ZKSCAN4, ZSCAN26, NKAPL, ZSCAN9, TOB2P1, PGBD1, SLC25A51P1, ZNF184, SLC17A5, EEF1A1, CD109, KHDC3L, OOEP, DDX43, GMNN, C6orf62, KCNQ5-AS1, KDM1B, KHDC1, DPPA5, KHDC1L, ARHGAP18, H2AC2P, H2BC1,
H2AC1, SLC17A4, SLC17A1, SLC17A2, SLC17A3, SCGN, TMEM181, MIR4282, SDHAF4, CD2AP, PTEN, NRSN1, GMDS, TNFRSF21, ADGRF1, GTPBP2, SLFN12L, SCUBE3, LINC03040, LINC01512, VEGFA, OR2J3, LOC100129636, LOC401242, ZNF311,
OR2W1, OR2B3, TRIM27, OR2H1, OR12D3, MAS1L, OR10C1, OR12D2, OR11A1, OR14J1, OR5V1, TPMT, NHLRC1, ATF6B, SFTA2, VARS2, MIR4640, DDR1, GTF2H4, SLFN14, PEX12, SNORD7, TEFM, H3C10, LOC100131289,
H2BC13, H2BC14, H2AC13, H2AC14, H4C11, H4C12, H2BC15, H2AC15, FKBP5, LIG3, PHACTR1, NFKBIE, MIR4647, SLC35B2, TMEM151B, HSP90AB1, DRC5, LINC00472, MIR30C2, MIR30A, MRPL14, MYB, LINC00842, TMEM63B, CAPN11,
TDP2, SIRT5, LOC643623, TRMT11, HEY2, TPD52L1, ZKSCAN3, ZSCAN31, GTF2H2, LOC647859, LAMA2, PTPRK, GABBR1, HLA-F, MOG, ZFP57, UBD, HLA-F-AS1, IFITM4P, HLA-G, SNORD32B, OR2H2, LINC01015, LOC554223, HCG4,
MIR4733, DPRXP4, RNF135, RNF217, ADAP2, HCG9, PTCHD4, ADGRF2P, GUSBP4, TRIM40, TRIM10, TRIM15, TRIM31, TRIM26, HLA-L, HCG27, POU5F1, TCF19, PSORS1C3, C6orf15, PSORS1C2, CDSN, PSORS1C1, CCHCR1, ALDH5A1,
KIAA0319, GPLD1, RAB44, ZNF165, ZSCAN12P1, ZKSCAN8, ZSCAN16, UNC5D, CAP2, RIPOR2, MTO1, CGAS, UTRN, PLA2G7, ANKRD66, SLC25A27, TDRD6, ENPP4, POLR1HASP, HLA-J, RNF39, POLR1H, PPP1R11, PPIL1, C6orf89,
CPNE5, FAM8A1, MAD2L1BP, HCG4B, MRPS18A, RSPH9, OR2J2, KCNQ5, MIR548A2, HINT3, OR2B6, H1-5, H2AC16, H4C13, H3C11, MIR586, MEP1A, MIR4642, SLC29A1, SPATS1, AARS2, IMPG1, ACOT13, CCDC167, CMTR1,
TBC1D22B, PIM1, MDGA1, MIR4462, HLA-C, HCG18, HCG17, MIR193A, MIR4725, MIR365B, SMAP1, EXOC2, PLEKHH3, CCR10, TUBG2, CNTD1, TUBG1, VPS25, WNK4, COA3, RAMP2-AS1, RAMP2, B3GAT2, PI16, MTCH1,
LGSN, MDC1, NRM, PPP1R18, PGK2, CRISP3, CRISP2, TUBB, RHAG, POLH, CLPS, HCG22, TFAP2B, TFAP2D, BAG2, RAB23, BEND6, CYP39A1, ENPP5, RCAN2, LRRC37A, SH3GL1P2, NUP153, HSD17B1, SUZ12,
PSMC3IP, COASY, MLX, HCRT, GHDC, KCNH4, CLIC5, CARMIL1, DEFB113, DEFB114, H3C12, H2BC17, OR2B2, H2AC17, FLOT1, IER3, DEFB112, DEFB110, HSPB9, KAT2A, NKIRAS2, RAB5C, DHX58, CDC5L, DNAJC7,
CNP, UTP6, ATAD5, RNF8, HMGCLL1, MIR548A1, COL21A1, HDGFL1, RPP21, TRIM39-RPP21, TRIM39, ARL17B, MIR4724, CNTNAP1, CD24, DEK, OMG, EVI2B, RAB11FIP4, FGD2, C6orf141, PRL, NBAT1, ZNF451, KIAA1586,
CRLF3, RNF144B, CRISP1, DEFB133, LINC00671, BECN1, AOC2, AOC3, AOC4P, G6PC1, RND2, RUNDC1, VAT1, RPL27, IFI35, AARSD1, PTGES3L-AARSD1, PTGES3L, PSME3, NBR2, ADGRF5, PRIM2, GAS2L2, MMP28, PGBDF,
RASL10B, HCRTR2, CMAHP, CAGE1, ESR1, AP2B1, NAGLU, ID4, TBC1D29P, MBOAT1, C6orf136, DHX16, HLA-E, MIR877, ATAT1, ABCF1, PPP1R10, GNL1, BMP5, MRPS18B, PRR3, LRRC37BP1, KHDRBS2, RETREG3, SH3GL1P1,
CCL23, TBC1D3H, ARGFXP2, SUZ12P1, PSMD11, HLA-DQA1, RHOT1, CLPSL1, UBTF, PTP4A1, PHF3, SLC4A1, ZNF385C, COPRS, LOC100289650, RPS6KA2, MIR5010, TMUB2, ATXN7L3, RPS16P5, HROB, ASB16-AS1, TMEM217, ASB16, TJAP1,
POLR1C, LRRC73, DLK2, YIPF3, TTBK1, ZNF318, XPO5, SLC22A7, CRIP3, ABCC10, DST, GFRAL, EVI2A, EZH1, CDK5R1, CORO6, SOX4, CTSLP2, DHRS11, MRM1, PIGW, PRKN, KLHDC3, GNMT, CNPY3,
PTCRA, MEA1, RRP36, PPP2R5D, PEX6, CUL7, MRPL2, LYZL6, RDM1, CCL5, CCL16, NAIP, TAF15, CCL15, CCL14, CCL15-CCL14, JARID2, PSG10P, GLYATL3, GLO1, KCNK16, KCNK17, KCNK5, SAYSD1, GLP1R,
STAT5B, MIR632, ZNF207, MLIP-IT1, STAT5A, LOC100131047, DNAH8, KRT14, KRT9, KIF13A, CD300LG, CCL18, SLC25A39, FAM215A, TMEM98, ODAD4, SACK1B, ITGA2B, G6PC3, TMEM101, NAGS, ATP6V0A1, HLA-H, GRN, MIR5685,
LSM12, FAM171A2, ELOVL5, KLHL31, SRF, CUL9, DNPH1, LRRC1, LRRC37B, CCL4, TP53I13, GIT1, ABHD15, ANKRD13B, ZNHIT3, HEATR9, MYO19, CCL3, KRT13, LINC00974, EIF1, ARL17A, GSTA3, KRT19, KRT15,
GSTA4, KLHL10, KLHL11, CILK1, FBXO9, GPATCH8, C17orf75, MIR2117, RHBDL3, PPY, PYY, RUNDC3A, KRT17, KRT42P, KRT16, E2F3, ACLY, ZFAND3, HDAC5, BTBD9, PTK7, SUPT3H, MIR181A1HG, KLC4, GCLC,
MIR423, MIR3184, GSTA7P, NSRP1, TDRG1, LINC00951, APOBEC2, OARD1, TSPO2, TREML1, NFYA, UNC5CL, ADCY10P1, LRFN2, HEXIM1, HEXIM2, CASC15, GOSR1, CPD, TINAG, GJC1, HIGD1B, NF1, SPACA3, GSTA5,
LHX1, GSTA1, ARL4D, KRTAP17-1, KRTAP16-1, CDKAL1, FZD2, GCM1, CAVIN1, STAT3, KRT32, KRT35, KRT38, LOC100505782, KRT36, KRT31, KRT37, GAST, HAP1, NT5C3B, MPP2, MMUT, EFCAB5, ARHGAP27, TMIGD1,
SPPL2C, CCDC200, TMEM106A, LINC02210, TREM2, KIF6, FARS2, GGNBP2, TBC1D3C, ARF2P, LOC644172, ACBD4, FMNL1, EFHC1, PAQR8, TRAM2, LOC730101, TMEM14A, DBF4B, GFAP, DNAAF19, C1QL1, KIF18B, MPP3, EFTUD2,
MEOX1, PEX39, RPL7L1, ADAM11, KRT33A, SOST, DUSP3, ETV4, LRRC37A4P, CFAP97D1, SSH2, FKBP10, P3H4, JUP, DHX8, DCAKD, MAPT-IT1, KRT33B, MAPT-AS1, KRTAP4-1, KRTAP4-3, KRTAP4-2, KRTAP4-5, KRTAP4-4, KRTAP4-6,
KRTAP9-1, KRTAP4-12, KRTAP4-11, SLC6A4, BLMH, ADGRB3, KRT20, NBR1, TREML3P, MIR4641, TREML2, FOXP4, MOCS1, DAAM2, NCR2, TREML5P, TREML4, TREM1, MAP3K14, SPATA32, MAP3K14-AS1, NMT1, IL17F, IL17A, MIR206,
MIR133B, MCM3, CCDC43, TBCC, ATP6V0CP3, BICRAL, PRPH2, MEIOC, KRT23, MIR4523, GUSBP9, UBR2, KRTAP4-9, KRTAP9-9, PLEKHG1, KRTAP9-4, MDFI, MIR548D2, MIR548AA2, CENPQ, CRYBA1, KRT12, STH, PGC, TFEB,
C17orf78, KRT39, KRTAP3-1, KRTAP3-2, KRTAP3-3, KRT40, KRTAP1-3, KRTAP1-5, KRTAP1-1, KRTAP2-3, KRTAP2-2, KRTAP2-1, MTRNR2L1, MIR2909, AATF, ZDHHC14, LGALS9, TNXB, FLJ36000, NOTCH1, NUFIP2, CRHR1, KRT10-AS1, KRT10, KRT28,
TAOK1, KSR1, FRS3, TOMM6, PRICKLE4, KRTAP2-4, MTVR2, DGKE, MIR3614, TRIM25, PLEKHM1, PPY2P, LYRM9, NOS2, DUSP14, TADA2A, PKHD1, KRT26, KRT25, KRT27, MIR4522, WSB1, ACACA, COIL, TRERF1,
C17orf67, GUCA1B, MRPS10, RPRML, MIR5089, WNT3, WNT9B, GOSR2, KRT18P55, CPA6, MYO18A, SV2C, BMPR2, MRPS23, SYNRG, CUEDC1, DDX52, BYSL, MED20, LINC00910, USP49, GJD3, ANKFN1, TAF8, C6orf132,
GUCA1A, CCND3, NOG, TBC1D3P5, KRT24, PYY2, NLK, VEZF1, SRSF1, ASIC2, PIPOX, AKAP1, MYL4, SNORD4B, SNORD4A, TLCD1, SNORD42B, SNORD42A, RPL23A, RAB34, MRPL45P2, RNF126P1, SCPEP1, SEBOX, MIR4723,
VTN, VMA12, KRTAP4-8, KRT222, LPO, MPO, OR4D1, OR4D2, EPX, MSX2P1, MKS1, DYNLL2, TSPOAP1, MIR142, MIR4736, KRT34, SUPT4H1, TMEM97, IFT20, MIR4732, MIR451B, SEZ6, MIR451A, MIR144, FAM27E5,
SOCS7, TRAF4, NEK8, PROCA1, TRIM6, TRIM6-TRIM34, LASP1NB, PLCD3, SUPT6H, SDF2, CDC6, SARM1, POLDIP2, TNFAIP1, RARA, TNS4, TOP2A, LRRC37A11P, TSPOAP1-AS1, LRRC37A3, ERAL1, PHF12, DHRS13, FLOT2, SLC13A2,
EFCAB13, MAPT, GPR179, MRPL45, LOC440434, MYO1D, HNF1B, CDC27, FAM222B, MIR4726, SPMAP1, MIR4727, SNORA21, RPL23, LASP1, ITGB3, MIR4734, FBXO47, EPOP, SPAG5-AS1, SPAG5, RSKR, ALDOC, BLTP2, SLC46A1,
LOC100131347, CCR7, IGFBP4, HSF5, RNF43, MMD, SEPTIN4, MTMR4, TOM1L1, COX11, PABPC4L, WIPF2, MSL1, NR1D1, RAPGEFL1, TBKBP1, PCTP, HLF, PCGF2, CWC25, PIP4K2B, CISD3, PSMB3, MLLT6, SMARCE1,
FOXN1, PIGS, UNC119, ZNF750, DEFA3, STXBP4, TBX21, TMEM100, CDC42EP4, CPSF4L, MTNAP1, GALNTL6, CASC3, NPEPPS, KPNB1, POM121L1P, GGTLC2, ARHGAP23, NARF, NME2, NME1-NME2, NME1, FN3K, BID, BCL2L13,
CYBC1, KIF2B, SRCIN1, TBC1D3B, ATP6V1E1, WDR45B, PRR29, PRAME, TEX14, RAD51C, MLIP, COG1, SSTR2, FN3KRP, SHLD2P1, MAP2K6, VCF1, ICAM2, DCDC2, ERN1, LINC02089, MIR3198-1, DEFT1P2, DEFT1P, GH2,
TCAM1P, CSH2, GH1, LOC729683, LIMD2, STRADA, CD79B, CSH1, TBCD, KRTAP9-2, ARL5C, FOXK2, SCN4A, MGC16275, RPL38, RFNG, APOH, LOC648691, RAB40B, AMZ2P1, GNA13, CD300C, SMG8, SP6, SCRN2,
LRRC46, MRPL10, OSBPL7, DCXR, RAC3, HEXD, LRRC45, PLEKHM1P1, CD300E, MIR4524B, MIR4524A, ABCA6, FTSJ3, PSMC5, CCDC47, CSHL1, DDX42, SMARCD2, BRCA1, TACO1, LOC400620, ZNF280A, ZNF280B, GPRC5C, CD300A,
KIF19, FASN, GPR142, BTBD17, CD300LB, DNAI2, THRA, MYADML2, GPS1, DUS1L, UTS2R, TTYH2, MIR548AI, FDXR, HID1, PPM1E, OTOP3, OTOP2, ASPSCR1, NOTUM, STRA13, RGS9, PLXDC1, MED28, FAM20A,
FAM184B, ABCA9, ABCA10, PSMD12, MIR4729, YPEL2, GDPD1, MIR301A, PRR11, MIR454, SKA2, CSF3, CA4, SLC25A37, UTP18, ABCA8, SNORD104, SNORA50C, PRKAR1A, SOX9, YWHAEP7, MIR635, WIPI1, SLC16A6, MAFG,
SIRT7, PYCR1, MAFG-AS1, ARSG, CDR2L, ATP5PD, MRPL58, AXIN2, MBTD1, SCARNA16, SNHG20, CD300LD-AS1, CD300LD, P4HB, ALYREF, ARHGDIA, PCYT2, NPB, MIR634, MIR4316, MIR1203, SNX11, MAP3K3, ABCA5, LOC100507351

Low copy number (848):
SLC2A8, EFEMP1, EMP2, NSDHL, SOS2, RGS6, ARFGEF1, MAX, ZNF705B, AKAP6, ATP11C, MYO1F, RIN3, STUB1, JMJD8, RHBDL1, CDC42BPA, CHRNB3, OR51B5, WDR90, RHOT2, MIR4722, CYLC2, CTU2, SLC25A25-AS1,
PTGES2, PTGES2-DT, ODF2, BBLN, COQ4, SLC27A4, TRUB2, CERCAM, MIR219B, SWI5, GOLGA2, MIR219A2, URM1, FBLN5, GLE1, SLC25A25, NAIF1, EEIG1, DPM2, PIP5KL1, ZER1, CIZ1, ST6GALNAC4, ST6GALNAC6, MIR199B,
MIR3154, C9orf78, CDK9, MIR3960, MIR2861, FPGS, PTRH1, STXBP1, MIR3911, CFAP157, TTC16, SH2D3C, TOR2A, PIEZO1, C9orf72, IFNK, TBX22, ZDHHC12, LOC100506100, SH3GLB2, DOLK, PKN3, AK1, MIR4672, TBC1D13,
SPOUT1, PHYHD1, LRRC8A, ENDOG, DNM1, RPL12, ZNF79, SNORA65, ASB6, NTMT1, PTGES, TOR1A, TOR1B, ENG, DYNC2I2, SPTAN1, LHX2, CRB2, MIR601, NIBAN2, GAPVD1, OR1L8, OR1J1, OR1N2, OR1J4,
OR1J2, OR1N1, OR1L4, OR1L3, OR1L1, EXOSC2, MIR600, MIR600HG, STRBP, GPR21, LCN2, LINC02913, LINC00963, SET, IER5L, KYAT1, NUP188, LRSAM1, C9orf50, CRAT, ZBTB26, ZBTB6, GPR107, NCS1, GOLGA1,
RABEPK, HSPA5, RPL35, ARPC5L, WDR38, ADGRD2, NR5A1, LINC00499, PTGS1, MORN5, NDUFA8, LHX6, RBM18, MRRF, MOB3B, EQTN, LOC100129034, SNORD90, OR5C1, OR1K1, OR1Q1, OR1B1, OR1L6, LOC100272217, PRDM12,
ANK2, NRON, MIGA2, ZBTB43, DOLPP1, PRRX2, PTPA, LRRC19, ZBTB34, OLFML2A, MIR181B2, MIR181A2, MIR181A2HG, ANGPTL2, ASS1, PDCL, RC3H2, NEK6, MEGF9, CDK5RAP2, MAPKAP1, PBX3, UBE2K, IL1RAPL2, SCAI,
MIR4478, GGTA1P, PSMB7, FUBP3, LOC100288842, PSMD5, RABGAP1, PLAA, CAAP1, IFT74, TMX1, LINC00640, L2HGDH, FERMT2, AMBP, KIF12, NR6A1, PPP6C, GARNL3, ADGRG2, LRRC37A5P, GNG10, UGCG, MIR4668, SUSD1,
SHOC1, FBXW2, CUTALP, ABL1, ATP6V1G1, TMEM268, MIR455, PHF19, USP20, KLF4, DMAC2L, CDKL1, ABHD12B, RALGPS1, PTGDR, PTGER2, OR13C4, SLC46A2, OR13F1, GNPNAT1, TXNDC16, MVB12B, TUSC1, POLE3, HDHD3,
ALAD, BSPRY, C9orf43, FNBP1, OR13D1, LINC00474, LOC286367, OR13C9, FRMD6-AS1, ANKRD36B, C5, PCYT1B, BRINP1, TRAF1, IL1RAP, MIR5580, BMP4, RAD23B, OR2K2, SNORA70C, TRIM32, MAP4K5, RTRAF, PYGL, TRIM9,
FAM66B, OR13C8, OR13C3, TLR4, NID2, ERO1A, SLC31A2, FKBP15, RNF183, PRPF4, CDC26, RGS3, WDR31, NIPSNAP3A, NIPSNAP3B, GSN, TTLL11, MIR147A, SMARCA4, ACOT6, PNMA1, TNFSF15, DNAL1, ACOT4, CNTRL,
ZNF410, ENTPD5, PTGR2, PROX2, FCF1, AREL1, YLPM1, DLST, RPS6KL1, LMX1B, FOS, PGF, LINC01220, TNFSF8, ISCA2, NPC2, MIR4709, TMED10, NEK9, JDP2, ZNF705G, NUMB, PSEN1, LOC100505478, EIF2B2,
ZC2HC1C, MLH3, KIAA0586, ACYP1, RIOX1, DACT1, TOMM20L, TIMM9, PSMA3, L3HYPDH, GPR135, DHRS7, CNIH1, GMFB, CGRRF1, CDKN3, TMEM245, ACTL7A, ACTL7B, MIR32, FRRS1L, ABITRAM, TXN, ATL1, SMC2,
TXNDC8, TAL2, GNG2, ALDH6A1, BBOF1, SLC31A1, FAM225A, STOM, ZFP37, INIP, GPATCH2L, MIR4505, RAB14, DCAF4, DDHD1, SIX1, ARID4A, ACTR10, SIX6, LINC00520, TBPL2, C14orf39, CCDC175, JKAMP, SOCS4,
WDHD1, MAPK1IP1L, DLGAP5, FBXO34, LOC100506422, LGALS3, ELP1, ACOT2, SLC25A18, SAV1, FKTN, RBM25, SNX30, PSMC6, STYX, CCDC198, NAA30, AP5M1, ZNF618, VRTN, SYNDIG1L, TMEM38B, ABCD4, VSX2, PCNX4,
MUSK, TGFB3, ADAM20, COQ6, FAM161B, ZFYVE1, WHRN, AKNA, SIX4, TRMT5, PSMA3-AS1, KTN1, KTN1-AS1, CDC50B, RPL13AP3, MIR4308, PTPN3, CTNNAL1, ZNF483, ECPAS, PTGR1, PPM1A, NIN, MTMR9, FSD1L,
SLC44A1, TMEM260, EXOC5, ADAM20P1, DAB2IP, GPR137C, TNC, ERG28, DNAJC25-GNG10, DNAJC25, OTX2, HSDL2, IFT43, MED6, LOC145474, LRRC74A, VASH1, FRMD6-AS2, FLVCR2, SLC38A6, ATG14, SAMD4A, GCH1, MAP3K9, ORM1,
FAM225B, ERH, SLC39A9, PLEKHD1, EXD2, ARMH4, SLC10A1, SRSF5, SUSD6, LOC100289511, ADAM21, CCDC177, WDR89, SGPP1, PAPLN, RDH11, VTI1B, ARG2, PIGH, SNORD56B, ESRRB, POTEM, ANGEL1, MNAT1, LINC03033,
PLEK2, EIF2S1, ZNF883, COX16, ADAM21P1, SYNJ2BP, DENND1A, TTC9, PCNX1, PELI2, TRMT61A, CKB, BAG5, COA8, EIF5, SNORA28, COL27A1, BATF, ZFYVE21, XRCC3, KLC1, RD3L, ANKRD9, MIR4309, ATP6V1D,
OR13C5, TMEM179, C14orf180, TEX21P, SYNJ2BP-COX16, LINC00605, TNFAIP2, PPP2R5E, ATP5MJ, OR13C2, LPAR1, RDH12, LTBP2, BCR, GOLGA5, HIF1A-AS2, TEK, OR11H12, PPP1R13B-DT, PPP1R13B, MOK, ZNF839, CINP, TDRD9, MIR4710,
VESTAR, INF2, ZBTB42, AKT1, ADSS1, SIVA1, ABCA1, PPP2R5C, ZFP36L1, GPX2, CHURC1, RAB15, MIR4706, FNTB, CHURC1-FNTB, LOC100506321, ZBTB25, AKAP5, DCAF5, HSPA2, ZBTB1, PPP1R36, MTHFD1, SCGB3A1, SERTAD4BP,
EXOC3L4, PTBP3, LINC00239, FRMD6, MARK3, RHOJ, KIAA1958, RTN1, COX8C, LYSET, MOAP1, GON7, UBR7, MIR4708, FUT8-AS1, CHGA, MIR1247, DIO3, DIO3OS, ITPK1-AS1, DMRTA1, ZFYVE26, KIF26A, MIR203A, MIR203B,
ASPG, TMEM121, LOC642426, WDR20, HSP90AA1, TECPR2, CRIP1, CRIP2, TEDC1, MTA1, TEX22, CEP170B, AHNAK2, PLD4, GPR132, CDCA4, IFI27L2, GALNT16, OTX2-AS1, OR2Y1, CNOT6, SLC8A3, FLT4, BTBD7, LGMN,
GPHB5, CCDC196, GSKIP, ATG2B, PPP4R4, SERPINA10, BTBD6, PACS2, RCOR1, IFI27, IFI27L1, USP17L8, C9orf152, NUDT14, JAG2, CLBA1, FAM181A, FAM181A-AS1, MEG8, SNORD113-1, SNORD113-2, SNORD113-9, SNORD113-7, SNORD114-3, MIR127,
MIR493, SNORD114-6, SNORD114-2, MIR337, RTL1, SNORD113-6, MIR433, MIR432, MIR136, SNORD113-4, SNORD114-1, SNORD113-5, MIR431, SNORD114-5, SNORD114-4, MIR2392, MIR665, SLC25A47, DLK1, EML1, PLEKHG3, CCDC197, LINC00847, HEIH, TCL6,
TCL1B, TCL1A, AMN, MGAT1, SERPINA4, SERPINA5, SERPINA12, SERPINA13P, SERPINA11, SERPINA9, SYT16, SNAPC1, SYNE3, SCARNA13, SNHG10, GLRX5, PAPOLA, AK7, TMEM229B, GARIN2, HHIPL1, LRR1, RPS29, RPL36AL, MGAT2,
DNAAF2, SLC25A29, MIR345, SIPA1L1, DICER1, MIR3173, BRF1, DDX24, OTUB2, SERPINA1, SLC35F4, ESR2, DELEC1, SPTB, ZFP62, BEGAIN, SNORD114-29, SNORD114-28, MIR299, SNORD114-27, MIR380, MIR379, MIR411, SNORD114-31, SNORD114-30,
OR11H2, LINC01599, VCPKMT, ARF6, NEMF, KLHDC2, SNORD114-13, SNORD114-7, SNORD114-9, SNORD114-19, SNORD114-8, SNORD114-18, SNORD114-14, SNORD114-15, SNORD114-16, SNORD114-12, SNORD114-11, SNORD114-17, SNORD114-10, WARS1, DEGS2, EVL, MIR770, MEG3, SYNE2,
LINC01239, SERPINA3, SMOC1, BTNL9, PALS1, DPF3, ASTN2-AS1, BAG1, SPINK4, DAAM1, SERPINA6, YY1, MIR4638, AQP7, MIR494, MIR487B, MIR376B, MIR543, MIR376C, MIR329-2, MIR323A, MIR654, MIR758, MIR300, MIR381,
MIR376A2, MIR495, MIR539, MIR1185-1, MIR1185-2, MIR376A1, MIR329-1, MIR1193, MIR889, MIR1197, NFX1, KLHDC1, POLE2, CHMP5, LINC00523, SVEP1, DNAJA1, SNORD114-23, SNORD114-24, SNORD114-26, SNORD114-22, SNORD114-21, SNORD114-25, SNORD114-20, LINC01588,
FEM1A, GSC, OR2V1, IRF2BPL, CDC42BPB, PRIMA1, CIPC, SIT1, CCDC107, ARHGEF39, RMRP, TESK1, MIR4667, CD72, CIMIP2B, PLEKHH1, SMU1, LINC01550, TRIM41, MIR377, MIR496, MIR412, MIR485, MIR154, MIR323B,
MIR382, MIR487A, MIR668, MIR656, MIR655, MIR134, MIR409, MIR410, MIR369, MIR541, PAPPA, TLN1, CA9, CREB3, TPM2, GBA2, RGP1, MSMP, NPR2, FAM221B, HINT2, SPAG8, HRCT1, OR13J1, TMEM8B,
SPAAR, OR2S2, EAPP, EPB41L4B, SETD3, DCAF12, DICER1-AS1, ARHGAP5-AS1, WDR25, CYP46A1, RNA5SP411, ATP8B5P, AQP3, EXD3, OR2V2, PALM2AKAP2, NDUFB1, ATXN3, CPSF2, UNC79, B4GALT1, GPR33, ZNF462, G2E3, TRIM7,
MEG9, OR4K1, C14orf132, SUGT1P1, ANKRD18B, CFL2, DYNC1H1, ANXA2P2, PTENP1, PRSS3, UBAP1, SPMIP6, MYORG, NUDT2, HIF1A, SLIRP, SLIRP-OT1, SPTLC2, ALKBH1, SNW1, UBE2MP1, ZDHHC22, SEL1L
